# GO0032755 positive regulation of interleukin 6 production

Organism: Mus musculus
Source: miEAA, miRWalk GO mature

microRNAs (14):
- mmu-miR-298-5p
- mmu-miR-122-5p
- mmu-let-7e
- mmu-miR-128-3p
- mmu-mir-483
- mmu-miR-1a-3p
- mmu-let-7e-5p
- mmu-miR-124-3p
- mmu-miR-223-3p
- mmu-miR-351-5p
- mmu-miR-425-5p
- mmu-miR-27b-3p
- mmu-miR-142a-3p
- mmu-miR-125b-5p
